# lipoate biosynthetic process

Organism: Rattus norvegicus
Source: Gene Ontology annotations
Aspect: biological process
Evidence codes: IBA biological aspect of ancestor; IEA electronic annotation; ISO sequence orthology

The chemical reactions and pathways resulting in the formation of lipoate, 1,2-dithiolane-3-pentanoate, the anion derived from lipoic acid.

Genes annotated directly (1):
- Lias (lipoic acid synthetase): acts upstream of or within, ISO | involved in, IEA; IBA

Identifier: GO:0009107
Synonyms: lipoate anabolism; lipoate biosynthesis; lipoate formation; lipoate synthesis; lipoic acid anabolism; lipoic acid biosynthesis
Parent terms: is a fatty acid biosynthetic process; is a lipoate metabolic process; is a sulfur compound biosynthetic process
